Organism: Homo sapiens
Source: Harmonizome dataset ESCAPE Omics Signatures of Genes and Proteins for Stem Cells
Set type: PubMedID
Association: gene-PubMedID associations by PubMedID of publication reporting gene signature
Measurement: association by data aggregation

Genes (855):
ABCB8 ABHD6 ADAM10 ADAMTS1 ADAMTS19 ADAMTS2 ADAMTS5 ADCY8 ADGRA2 ADGRB2 ADM ADRA1A ADRA1D ADRA2B ADRB1 AGTR2 AIMP1 AJM1 ALCAM ALDH1A2 ALG11 ALX3 ALX4 ANKIB1 ANKRD13A
ANKRD33B ANP32A ANP32CP AR ARG2 ARHGAP20 ARHGAP29 ARMC6 ARX ASB3 ASCL1 ATF3 ATG9B ATOH1 ATOH8 ATP2A2 ATP7B ATXN1 AVPR1A B3GALT6 B4GALNT1 B4GALNT2 BACH2 BAIAP2L1 BARHL2
BARX1 BARX2 BCAN BCL11A BCL11B BCL2L11 BCOR BDNF BHLHE22 BHLHE23 BHLHE41 BIN1 BMI1 BMP4 BMP6 BMP7 BNIP3L BOC BRD4 BRINP3 C14orf39 C19orf44 C1orf50 C3orf70 C9orf43
CA11 CA7 CABLES1 CACNA2D3 CACNB2 CACNB3 CADPS2 CALCOCO1 CALN1 CALR3 CAMK2D CAV1 CBLN2 CBLN4 CBX2 CBX4 CBX8 CCBE1 CCDC12 CCND1 CCND2 CCNI CCR9 CD14 CD24
CD44 CDC42EP1 CDC45 CDCA3 CDH11 CDH13 CDH2 CDH22 CDH4 CDH8 CDK14 CDK5R2 CDKN1C CDKN2C CDX2 CEBPA CELF4 CGAS CHFR CHRD CHST15 CHST2 CHST7 CHST8 CIMAP1B
CITED1 CITED4 CLDN2 CLDN3 CLIC6 CLMP CLOCK CLPP CLSTN1 CNIH3 CNPPD1 CNR1 CNTFR CNTNAP1 COL12A1 COL19A1 COL27A1 COL2A1 COL4A1 COL4A2 COLEC12 COMP CORIN CPNE7 CRABP1
CREB1 CRHR1 CTDSPL CTIF CXCL12 CXCR4 CXXC4 CYP1B1 CYP24A1 CYP26A1 CYP27B1 DACH1 DBX1 DCC DGAT2 DHCR24 DIO3 DIPK1C DISC1 DKK2 DLL1 DLL4 DLX1 DLX2 DLX3
DMBX1 DMRT1 DMRT2 DMRT3 DMRTA1 DMRTA2 DNAJA3 DNAJA4 DNAJC22 DPF3 DTX3L DUOXA2 DUSP4 EBF1 EBF2 EBF3 ECPAS EDIL3 EEF1D EFHD1 EFNA5 EFNB2 EGR2 EGR3 EGR4
EID1 EIF3D EIF5 ELFN1 EN1 EN2 ENY2 EOMES EPAS1 EPHA5 EPHA7 ERLEC1 ERP29 ESRP1 ESRP2 ESX1 EVA1A EVX1 EVX2 FAM110C FBN1 FBN2 FBXL19 FBXO45 FEM1A
FEV FEZF2 FFAR4 FGF16 FGF19 FGF3 FGF5 FGF8 FGF9 FGFR2 FGFR3 FHIP2A FLI1 FLRT2 FLT1 FLT3 FLT4 FOSL2 FOXA1 FOXA2 FOXB2 FOXC1 FOXC2 FOXD1 FOXD4
FOXE1 FOXE3 FOXF1 FOXF2 FOXG1 FOXL2 FOXP2 FOXQ1 FRAS1 FRAT1 FRZB FST FXYD7 FYCO1 FZD1 FZD2 FZD3 FZD4 FZD6 GAB1 GAB2 GABRA1 GABRA4 GABRB1 GAD2
GADD45G GALNT12 GALNT17 GAP43 GATA3 GATA4 GATA5 GATA6 GBX2 GDF10 GDF6 GDF7 GDNF GFRA1 GFRA2 GHSR GJB2 GMPR2 GNAL GNGT1 GP5 GPAT3 GPC5 GPHN GPR108
GPR50 GPRASP3 GPSM2 GRHL2 GRIA3 GRID1 GRIK2 GRIN2A GRIP1 GSC GSC2 GSK3B GSTO1 GSX1 GSX2 GTF2F1 GTF2IRD2 GTPBP2 HAND1 HAPLN4 HCFC1R1 HDGFL3 HELT HES5 HES7
HEY1 HEY2 HHEX HHIP HIPK2 HLA-A HLX HMBOX1 HMGA1 HMGA2 HMX1 HMX3 HOXA1 HOXA10 HOXA11 HOXA13 HOXA2 HOXA3 HOXA4 HOXA5 HOXA6 HOXA9 HOXB1 HOXB13 HOXB2
HOXB3 HOXB4 HOXB6 HOXB7 HOXB8 HOXC10 HOXC12 HOXC13 HOXC4 HOXC5 HOXC6 HOXC8 HOXC9 HOXD10 HOXD11 HOXD13 HOXD9 HPCAL4 HPSE HS3ST1 HS3ST3B1 HSD17B1 HSF4 HSPA1A HSPA1B
HSPA1L HSPA9 HTR1A HTR1B HTR6 HTR7 ID3 IFNLR1 IGF2 IGFBP5 IGSF21 IL15RA INA INSM1 INTS9 IRF2 IRF5 IRS4 IRX1 IRX2 IRX3 IRX5 ISL1 ISL2 ISLR2
JPH1 JUN KATNB1 KAZALD1 KCNA1 KCNA6 KCNAB2 KCNC4 KCNJ2 KCNK12 KCNS3 KCTD8 KIAA0319L KIF21A KIF26B KIRREL1 KIRREL3 KLF2 KLHDC1 KLHL5 KREMEN2 LATS2 LBX1 LEF1 LEPR
LHX2 LHX5 LHX6 LHX8 LIMCH1 LIPG LMBRD1 LMF2 LMO1 LMO2 LMX1A LMX1B LOC102723903 LOXL3 LRAT LRATD1 LRATD2 LRBA LRFN5 LRP8 LRRN1 LRRN4 LRRTM1 MAB21L1 MAB21L2
MACROD2 MAF1 MAFA MAFB MAP3K1 MAP7D1 MAPK14 MARCKS MATN4 MDGA2 MED29 MEGF11 MEIS1 MERTK MFSD2A MKKS MKX MLLT3 MLXIPL MMACHC MMP16 MNX1 MRPL47 MRPS18B MSH2
MSX1 MSX2 MYC NCBP2 NCDN NDNF NDUFB3 NDUFB5 NDUFS8 NEBL NEDD8 NEFL NEFM NEGR1 NELL1 NES NETO1 NEUROD2 NEUROG1 NEUROG2 NEUROG3 NFATC1 NFIA NFIL3 NFIX
NFKBIB NFYA NHLH2 NKX1-2 NKX2-2 NKX2-3 NKX2-4 NKX2-5 NKX2-8 NKX3-2 NKX6-1 NKX6-2 NOL4 NPAS2 NPHP4 NPNT NPR3 NPTX1 NPY NR2E1 NR2F2 NR6A1 NRN1 NRP1 NRP2
NTF3 NTN1 NTRK2 NTRK3 NUBP2 NUDCD1 OAF OARD1 OBI1 OCLN OLIG1 OLIG2 OLIG3 ONECUT1 ONECUT2 ONECUT3 OPCML OSR1 OSR2 OTP OTX1 OTX2 OVOL1 OVOL2 P3H1
PAF1 PAICS PAQR9 PARM1 PARP9 PAX1 PAX2 PAX3 PAX5 PAX6 PAX7 PAX8 PAX9 PCDH1 PCDH10 PCDH18 PCDH7 PCDH8 PCDHGA10 PCDHGA11 PCDHGA12 PCDHGA3 PCDHGA8 PCDHGA9 PCDHGB2
PCDHGB5 PCDHGB6 PCDHGB7 PCDHGC3 PCDHGC4 PCDHGC5 PCSK5 PDGFRA PDIK1L PDX1 PEG10 PELI2 PFDN4 PFDN6 PGR PHF13 PHF6 PHLDA2 PHLDB2 PHOX2A PHOX2B PIP5K1C PITX1 PITX3 PKP1
PLEKHJ1 PLK5 PLXNA4 PLXNC1 PMAIP1 PODXL POLE3 POLRMT POU3F2 POU3F3 POU3F4 POU4F2 POU4F3 PPAT PPIC PPM1L PPP1R10 PPP1R14C PPP2R2C PRCC PRDM16 PRDM8 PRKAG2 PRKCI PRKG2
PROK2 PROKR2 PROX1 PRPH PSMB8 PTGER3 PTGER4 PTGR3 PTH1R PTPN13 PTPRM PTPRT PTPRU PXDC1 RAB20 RAI2 RANBP10 RAP2C RAPGEF3 RASGRF1 RAX RBMX REL RELN REM1
RFX1 RGL3 RGS10 RGS2 RGS20 RGS7BP RHEB RIOK3 RIPK2 RIPK4 RNF150 RNF220 RNF5 ROR2 RTN4RL1 RTN4RL2 RYR2 SAMD5 SCARF2 SDF4 SEL1L3 SEMA3A SEMA3E SEMA5B SEMA6A
SEMA6D SERINC2 SERPINE2 SEZ6L SF3A2 SFRP2 SFRP5 SGCE SGPP2 SHARPIN SHC3 SHC4 SHE SHH SHOX2 SIDT1 SIM1 SIRT2 SIX1 SIX2 SIX3 SIX6 SKOR1 SLBP SLC10A7
SLC16A2 SLC24A2 SLC29A4 SLC30A2 SLC30A3 SLC32A1 SLIT2 SLITRK3 SLX4IP SMARCA2 SMG7 SMO SNX24 SNX33 SNX4 SNX9 SOBP SORCS3 SOWAHB SOWAHD SOX11 SOX18 SOX21 SOX3 SOX7
SOX9 SP1 SP7 SP8 SPAST SPATS2L SPON1 SPRED1 SPRY1 SPSB3 SRD5A2 SSTR1 SSTR4 ST13 ST6GAL1 ST8SIA2 ST8SIA3 STK40 STT3A STXBP6 SUGP2 SUSD6 SVEP1 TACSTD2 TAL1
TANGO2 TARBP2 TBC1D4 TBCC TBCK TBR1 TBX15 TBX18 TBX2 TBX20 TBX3 TBX4 TBX5 TCF21 TDRD6 TEC TFAP2B TFAP2C TFAP2D TFAP2E TGFBR1 THBD THOC1 THOC6 THPO
TIAM2 TIGD5 TIMM9 TLCD4 TLL1 TLX1 TLX2 TLX3 TMEFF2 TMEM116 TMEM121B TMEM132E TMEM163 TMEM178A TMEM229A TNFRSF1A TNFSF9 TNRC18 TOX TP73 TPM1 TPM2 TRAF4 TRHDE TRIB2
TRIL TRPV4 TRRAP TSHZ1 TSNAXIP1 TULP1 TWIST2 UBE2J1 UCN UFD1 UNC13B UNC5C UNC5D UNCX UQCR10 USP48 USP5 VAV3 VAX1 VAX2 VGLL2 VSX1 VSX2 VWC2 WDFY3
WDR46 WDR53 WLS WNT1 WNT16 WNT2B WNT3 WNT5A WRAP73 WT1 XPA ZAR1 ZC3H8 ZC3HAV1 ZDHHC14 ZEB2 ZFPM1 ZFPM2 ZIC1 ZIC2 ZIC4 ZMAT5 ZMIZ1 ZNF263 ZNF467
ZNF503 ZNF521 ZNF536 ZNRF2 ZNRF4

Gene set: ChIP_PHC1_16625203
Study: PMID:16625203
